# REV3L

Organism: Homo sapiens
Source: Harmonizome dataset Pathway Commons Protein-Protein Interactions
Set type: interacting protein
Association: protein-protein associations from low-throughput or high-throughput protein-protein interaction data
Measurement: association by data aggregation

REV3-like, polymerase (DNA directed), zeta, catalytic subunit.  (NCBI Entrez Gene Database, 5980)

Genes (10):
MAD2L2, UBC, MAD2L1, CHEK2, REV1, POLH, HDAC4, NEDD8, TERF2, PMS1

Link: http://www.ncbi.nlm.nih.gov/gene/5980
